Organism: Drosophila melanogaster
Source: FlyBase gene groups

Members (5):
mio, Nup44A, Sec13, Wdr24, Wdr59

Gene group: Gator2 complex (GAT2)
Identifier: FBgg0000534
Parent terms: subgroup of Gator complexes (SEA)
